Organism: Homo sapiens
Source: DisGeNET, all sources
Class: Mental or Behavioral Dysfunction

Score 0.3 or more (1):
- CNR1 (cannabinoid receptor 1)

Score below 0.1, mostly text-mined (12):
GBA2 GRIA1 GRIA2 GRIK2 GRIK3 GRM2 GRM7 PLP1 PTHLH SPAST PRDX5 PDXP

Disease: Spastic
UMLS: C0443306
